# UDP-3-O-acyl-N-acetylglucosamine deacetylase activity

Organism: Pseudomonas aeruginosa PAO1
Source: Gene Ontology annotations
Aspect: molecular function
Evidence codes: EXP inferred from experiment; IBA biological aspect of ancestor; IEA electronic annotation

Catalysis of the reaction: a UDP-3-O-[(3R)-3-hydroxyacyl]-N-acetyl-alpha-D-glucosamine + H2O = a UDP-3-O-[(3R)-3-hydroxyacyl]-alpha-D-glucosamine + acetate.

Genes annotated directly (1):
- lpxC (UDP-3-O-[3-hydroxymyristoyl] N-acetylglucosamine deacetylase): enables, EXP PMID:9068651; IEA; IBA

Identifier: GO:0103117
Parent terms: is a hydrolase activity, acting on carbon-nitrogen (but not peptide) bonds, in linear amides
